Gene set: Rio Bravo virus RNA-dependent RNA polymerase
Species: Homo sapiens
Database: Enrichr library Virus-Host PPI P-HIPSTer 2020
Set type: human proteins that interact, or are predicted to interact, with a virus or viral protein
Resource: http://phipster.org/

Genes (24):
- BRCA1 (BRCA1 DNA repair associated)
- CDK2 (cyclin dependent kinase 2)
- STAT1 (signal transducer and activator of transcription 1)
- YWHAE (tyrosine 3-monooxygenase/tryptophan 5-monooxygenase activation protein epsilon)
- GRB2 (growth factor receptor bound protein 2)
- EP300 (EP300 lysine acetyltransferase)
- YWHAG (tyrosine 3-monooxygenase/tryptophan 5-monooxygenase activation protein gamma)
- BAG3 (BAG cochaperone 3)
- TERF2 (telomeric repeat binding factor 2)
- YWHAB (tyrosine 3-monooxygenase/tryptophan 5-monooxygenase activation protein beta)
- HSPA5 (heat shock protein family A (Hsp70) member 5)
- PAICS (phosphoribosylaminoimidazole carboxylase and phosphoribosylaminoimidazolesuccinocarboxamide synthase)
- HSPA8 (heat shock protein family A (Hsp70) member 8)
- PIN1 (peptidylprolyl cis/trans isomerase, NIMA-interacting 1)
- LARS1 (leucyl-tRNA synthetase 1)
- TERF1 (telomeric repeat binding factor 1)
- ESR1 (estrogen receptor 1)
- YWHAZ (tyrosine 3-monooxygenase/tryptophan 5-monooxygenase activation protein zeta)
- APP (amyloid beta precursor protein)
- PPP5C (protein phosphatase 5 catalytic subunit)
- YWHAQ (tyrosine 3-monooxygenase/tryptophan 5-monooxygenase activation protein theta)
- SPTAN1 (spectrin alpha, non-erythrocytic 1)
- ATM (ATM serine/threonine kinase)
- STAT3 (signal transducer and activator of transcription 3)
